Cell type: Cancer stem cell, Bone marrow, Leukemia
Species: Homo sapiens
Database: CellMarker 2.0
Papers: IL1RAP as a surface marker for leukemia stem cells is related to clinical phase of chronic myeloid leukemia patients. International journal of clinical and experimental medicine 2015 (PMID 25663975)
Tissue: Bone marrow
Condition: Leukemia

Marker genes (1):
- IL1RAP (interleukin 1 receptor accessory protein): experiment (PMID 25663975)
